Organism: Caenorhabditis elegans
Source: Alliance of Genome Resources disease annotations
Evidence codes: IEA electronic annotation

Associated genes (2):
- F23F1.5 (Snurportin-1): implicated via orthology, IEA based on Snup (Dme)
- nhl-1 (RING finger protein nhl-1;RING-type domain-containing protein): implicated via orthology, IEA based on tn (Dme)

Further genes annotated to more specific terms (28):
alp-1, anoh-1, clp-1, clp-7, daf-12, dgn-1, dgn-2, fer-1, hmgr-1, ifa-1, ifa-3, ifb-2, igdb-2, lam-3, mua-6, nhr-48, sgca-1, sgcb-1, sgn-1, T07A5.1, T07D3.4, tag-335, trpp-11, unc-22, unc-97,
W02B3.4, W02B3.7, Y22D7AL.11

Disease: autosomal recessive limb-girdle muscular dystrophy
A limb-girdle muscular dystrophy has material basis in autosomal recessive inheritance.
Identifier: DOID:0110274
Synonyms: recessive limb-girdle muscular dystrophy
Parent terms: is a autosomal recessive disease; is a limb-girdle muscular dystrophy
Child terms with annotated genes: autosomal recessive limb-girdle muscular dystrophy type 28 (1); autosomal recessive limb-girdle muscular dystrophy type 23 (1); autosomal recessive limb-girdle muscular dystrophy type 29 (1); myofibrillar myopathy 1 (5); autosomal recessive limb-girdle muscular dystrophy type 2A (2); autosomal recessive limb-girdle muscular dystrophy type 2B (3); autosomal recessive limb-girdle muscular dystrophy type 2C (1); autosomal recessive limb-girdle muscular dystrophy type 2D (3); autosomal recessive limb-girdle muscular dystrophy type 2E (1); autosomal recessive limb-girdle muscular dystrophy type 2F (1); autosomal recessive limb-girdle muscular dystrophy type 2H (1); autosomal recessive limb-girdle muscular dystrophy type 2J (2); autosomal recessive limb-girdle muscular dystrophy type 2L (6); autosomal recessive limb-girdle muscular dystrophy type 2S (1); autosomal recessive limb-girdle muscular dystrophy type 2W (1); autosomal recessive limb-girdle muscular dystrophy type 2P (2); autosomal recessive limb-girdle muscular dystrophy type 2T (1); autosomal recessive limb-girdle muscular dystrophy type 2M (5); muscular dystrophy-dystroglycanopathy type B14 (1)
